# methionyl-tRNA aminoacylation

Organism: Schizosaccharomyces pombe
Source: Gene Ontology annotations
Aspect: biological process
Evidence codes: IBA biological aspect of ancestor; IEA electronic annotation

The process of coupling methionine to methionyl-tRNA, catalyzed by methionyl-tRNA synthetase. The methionyl-tRNA synthetase is a class-I synthetase. The activated amino acid is transferred to the 2'-OH group of a methionine-accetping tRNA. The 2'-O-aminoacyl-tRNA will ultimately migrate to the 3' position via transesterification.

Genes annotated directly (2):
- rar1 (methionine--tRNA (Met) ligase Rar1): involved in, IEA; IBA
- msm1 (methionine--tRNA (Met) ligase): involved in, IEA; IBA

Identifier: GO:0006431
Parent terms: is a tRNA aminoacylation for protein translation
